hypoxia resistant WBPhenotype:0001990
Caenorhabditis elegans, WormEnrichr library RNAi Phenotypes WormBase 2018

Set type: genes associated with a phenotype

Genes (27):
aars-1, cox-5B, ears-2, fars-1, fars-3, gars-1, hars-1, iars-1, iars-2, kars-1, lars-1, letm-1, lpd-9, mars-1, nars-1, nduf-6, pars-1, pars-2, prx-10, qars-1, rars-1, rars-2, sbp-1, tars-1, vars-1,
wars-1, yars-2
